# GO0006104 succinyl coa metabolic process

Organism: Mus musculus
Source: miEAA, miRWalk GO mature

microRNAs (3):
mmu-miR-124-3p mmu-miR-15a-5p mmu-miR-541-5p
